microRNA set: TRIM41
Species: Homo sapiens
Database: miEAA, NPInter mature

microRNAs (40):
- hsa-miR-135b-3p
- hsa-miR-544a
- hsa-miR-2115-3p
- hsa-miR-31-3p
- hsa-miR-218-1-3p
- hsa-miR-1224-3p
- hsa-miR-184
- hsa-miR-2355-5p
- hsa-miR-301b-3p
- hsa-miR-320c
- hsa-miR-4267
- hsa-miR-3157-5p
- hsa-miR-764
- hsa-miR-4429
- hsa-miR-3144-3p
- hsa-miR-17-3p
- hsa-miR-1252-5p
- hsa-miR-106a-3p
- hsa-miR-711
- hsa-miR-330-3p
- hsa-miR-516a-3p
- hsa-miR-665
- hsa-miR-320b
- hsa-miR-106b-3p
- hsa-miR-556-3p
- hsa-miR-4312
- hsa-miR-3122
- hsa-miR-135a-5p
- hsa-miR-605-5p
- hsa-miR-130a-3p
- hsa-miR-216a-3p
- hsa-miR-320a-3p
- hsa-miR-3121-3p
- hsa-miR-105-3p
- hsa-miR-516b-3p
- hsa-miR-2276-3p
- hsa-miR-545-3p
- hsa-miR-320d
- hsa-miR-130b-3p
- hsa-miR-561-3p
